GO term: polyuridylation-dependent mRNA catabolic process
Species: Drosophila melanogaster
Database: Gene Ontology annotations
Description: The chemical reactions and pathways resulting in the breakdown of a messenger RNA (mRNA) molecule, initiated by the enzymatic addition of a sequence of uridylyl residues (polyuridylation) at the 3' end of the target mRNA.
Identifier: GO:1990074
Parent terms: is a mRNA catabolic process; is a modification-dependent macromolecule catabolic process; is a mRNA destabilization
Aspect: biological process
Evidence codes: IBA biological aspect of ancestor

Genes annotated directly (2):
- mkg-p (monkey king protein): involved in, IBA
- Tailor (tailor): involved in, IBA
